Set: Decreased Total Retina Thickness MP:0011965
Species: Mus musculus
Database: Enrichr library MGI Mammalian Phenotype Level 4 2024
Set type: genes associated with a phenotype
Resource: http://www.informatics.jax.org/

Genes (181):
Abitram, Ackr3, Adgrg7, Adipor1, AHSA2P, Aldoa, Ankrd10, Ankrd27, Ap1ar, Ap4e1, Aph1a, App, Arsg, Atoh7, Atp13a4, Atp5mc2, Bbs10, Bcl7b, Bmp4, Brd4, Bscl2, C1qtnf5, C21ORF91, Ca14, Cant1,
Ccdc181, Ccnd1, Ccnt2, Cep19, Cep250, Cfap418, Chpf, Chst10, Cldn12, Cngb1, Csk, Csnk1g2, Cstb, Ctsh, Cwc27, Cyp4v3, Cyp7b1, Dbn1, Dbnl, Dcaf7, Dhx40, Dram2, Dusp11, Dyrk1b, Rho,
Efcab14, Eif4h, Emg1, Epor, Fastkd2, Fscb, Fscn2, Ftsj1, G3bp1, Ginm1, Gins4, Gkap1, Gnb1, Gngt2, Grk1, Hibadh, Hmmr, Idua, Ift56, Igfbp3, Impdh1, Ino80d, Iqsec3, Irf3, Irs2,
Jcad, Kcnb1, Kcnv2, Klk5, Lamb2, Lamtor5, Laptm4a, Large2, Lct, Lep, Lpcat1, Lrp5, Lypla1, Mapkap1, Mapt, Marcksl1, Mbd5, Mccc1, Med25, Mertk, Mmd, Mmp11, Mogat1, Mphosph9, Mpp2,
Nacc1, Ncs1, Ndufa8, Ndufs1, Ndufs7, Nek1, Nmnat1, Npepps, Nr1d1, Nudt13, Nudt5, Nup62, Optn, Parp1, Pde4dip, Pde6b, Pdhx, Pigq, Pitx2, Pkig, Plscr1, Rbp4, Pom121, Ppp2cb, Ppt1,
Prkab1, Prkd3, Prph2, Prr35, Ptbp2, Pth1r, Rabgap1, Rd3, Rimoc1, Rnf10, Rnf38, Rnf44, Rps6kc1, Rspo1, Sarnp, Sbk1, Sdc2, Setx, Sh3pxd2b, Slc20a2, Slc25a10, Slc44a1, Slc6a6, Slc7a14, Strn4,
Stx1a, Stx5a, Sun1, Syne2, Taf6, Tatdn2, Thra, Timm50, Timp2, Tlcd3b, Tle1, Tnks, Trib2, Trim3, Trim59, Ube3c, Unc119, Vldlr, Vps37d, Vsx2, Wdr45, Wdr81, Wrnip1, Wsb2, Yipf5,
Ywhab, Zbtb5, Zdhhc5, Zfp445, Zfp580, Zscan21
